# 5-Aminosalicylic acid TTD 00001112

Organism: Homo sapiens
Source: Enrichr library DSigDB
Set type: genes related to a drug: targets, kinase assay hits, perturbation signatures and literature links
Resource: http://tanlab.ucdenver.edu/DSigDB/DSigDBv1.0/

Genes (20):
- BCL2L1 (BCL2 like 1)
- CASP1 (caspase 1)
- CYP2C19 (cytochrome P450 family 2 subfamily C member 19)
- CYP3A4 (cytochrome P450 family 3 subfamily A member 4)
- EHMT2 (euchromatic histone lysine methyltransferase 2)
- ESR1 (estrogen receptor 1)
- GAPDH (glyceraldehyde-3-phosphate dehydrogenase)
- GLS (glutaminase)
- GSTO1 (glutathione S-transferase omega 1)
- HPGD (15-hydroxyprostaglandin dehydrogenase)
- HSD17B10 (hydroxysteroid 17-beta dehydrogenase 10)
- ITGA4 (integrin subunit alpha 4)
- MCL1 (MCL1 apoptosis regulator, BCL2 family member)
- PADI4 (peptidyl arginine deiminase 4)
- PLA2G7 (phospholipase A2 group VII)
- POLK (DNA polymerase kappa)
- PTGS1 (prostaglandin-endoperoxide synthase 1)
- RECQL (RecQ like helicase)
- USP1 (ubiquitin specific peptidase 1)
- VDR (vitamin D receptor)
